microRNA set: nucleolus organization
Species: Homo sapiens
Database: miEAA, miRPathDB GO Biological process mature

microRNAs (2):
hsa-miR-365a-3p, hsa-miR-548at-5p
